# PMC7136968-EMMM-12-e11466-s004.xlsx-GeneSets-CAF Down - Breast CAF Vs Normal Fb - GSE29270

Organism: Homo sapiens
Source: Enrichr library Rummagene signatures
Set type: gene sets mined from supplementary tables of open-access papers
Resource: https://rummagene.com/

Labelled down (222):
TCF19, AMY1A, ARRDC3, PPP2R5A, ABCC5, ARHGAP6, MORN2, SLIT2, RAB7B, TYMS, CENPA, NCAPD3, KCNA4, NRBP2, GAP43, PRP4K, CKAP2, HVCN1, CENPE, ST8SIA1, AMY2B, PENK, DIDO1, MED12L, ITGA6,
STAT5A, TMEM8B, ODF2, HERC3, ID1, NUDT11, LY75-CD302, CDCA2, PTGER2, S100A4, ROBO3, NLGN1, MEAK7, AKR1C2, NKAPL, HTATIP2, LMNB2, PRKAR2B, MMP12, ARHGAP24, TRNP1, SHISAL1, TRO, CNTNAP3, ASPM,
NR0B1, PLD5, DZIP1L, DNMT3B, PABPC4L, ERGIC1, DHFR2, MAOB, ATP6V1G2, POC1B-GALNT4, RNF128, RIPOR2, PLCL1, RPL22L1, EFNA5, KCNJ12, BMERB1, MSR1, SLC7A8, RSRP1, CIT, NKAIN3, CDADC1, WDR17, GTF3C3,
CENPK, DRC4, ALDH2, CORO2B, LY75, ATP2B4, CAPS2, TPM3, MEIS2, MORN4, FAM228A, XYLT1, BCKDHB, ING5, ENOX1, AKR1B15, MSH2, SEC31B, HMGA1, MAGI1, XKR6, ZBTB49, CNTNAP3C, PCLAF, NSD2,
RPL27A, SAYSD1, PLK1, KCNJ8, TAFA2, DCLK1, SSTR1, CDH18, CAMKK1, AADAC, CNKSR3, BMAL2, ABAT, BMPR1B, PIF1, PTGFR, NCAPG2, TUBB3, CREB5, E2F8, DAZL, DFFB, IL17RD, DHFR, AKR1B10,
PDGFRA, PLAT, SRPX, CCNB2, RASSF2, MATCAP1, RACGAP1, ANKRD33B, AHRR, FGFBP3, SLC26A1, CRABP2, KCNMA1, SPAG5, PRUNE2, FBXO5, GALNT4, KCNJ18, PLCL2, PCOLCE2, RRM1, MTMR11, RAD54B, SNTG1, IRS1,
DAGLA, PLEKHG4, DAZ3, S1PR1, AKR1C3, SSX2IP, AKR1C4, FGGY, NEBL, GGACT, PRC1, ZC3H7B, TXLNB, FAM204A, PDE11A, KATNAL2, DAZ4, TBX15, KLHDC9, DAZ2, EIF2A, DAZ1, NPTX1, CCNB1, CFAP263,
AGTPBP1, ZFYVE28, RGMB, ERLIN2, PEG10, AMY1C, SENP3, SMAD1, CNTNAP3B, MET, NUDT10, ST6GALNAC3, KCNE1, SEC16B, GALNT13, CEP55, MKNK2, CCBE1, SLC14A1, STMN1, NDC80, AK5, TRPC6, LSS, USP6NL,
TSPAN5, F2RL2, MRAP2, NXNL2, IFT57, PBX1, OTUD3, VEGFD, MMP19, ZNF804A, AKR1C1, SLC2A12, AMY2A, RASSF5, PCTP, AUTS2, PDGFRL, AMY1B, MYOM2, PITX2, KIF18B, PLP2

Study: PMC7136968, GSE29270
